nBAF complex
Canis lupus familiaris, Gene Ontology annotations

A SWI/SNF-type complex that is found in post-mitotic neurons, and in human contains actin and proteins encoded by the ARID1A/BAF250A or ARID1B/BAF250B, SMARCD1/BAF60A, SMARCD3/BAF60C, SMARCA2/BRM/BAF190B, SMARCA4/BRG1/BAF190A, SMARCB1/BAF47, SMARCC1/BAF155, SMARCE1/BAF57, SMARCC2/BAF170, DPF1/BAF45B, DPF3/BAF45C, ACTL6B/BAF53B genes. The nBAF complex along with CREST plays a role regulating the activity of genes essential for dendrite growth.

Identifier: GO:0071565
Parent terms: is a SWI/SNF superfamily-type complex
Aspect: cellular component
Evidence codes: IBA biological aspect of ancestor; IEA electronic annotation

Genes annotated directly: part of, IEA (7):
ACTL6B DPF1 DPF2 DPF3 SMARCD1 SMARCD3 SS18L1

Genes annotated directly: part of, IBA; IEA (5):
SMARCC1, SMARCC2, ARID1B, ARID1A, SMARCB1
